Curated Gene Ontology annotations of one organism
Evidence codes: ISS sequence or structural similarity

cell surface (cellular component, GO:0009986)
- Mlac1 (Laccase 1): located in, ISS

Organism: Metarhizium majus ARSEF 297
